Organism: Homo sapiens
Source: ChEA3 tissue library, lymphatic
Content: genes co-expressed with the factor in samples of this tissue

Co-expressed genes (300):
GALNT18, PPFIBP1, GJA1, SULT1C4, PIEZO2, KBTBD11, ITGB3, CYP2AC1P, ST6GALNAC3, TFPI, EPHB4, GCOM1, MMRN1, GNAT3, FZD9, PTGFRN, MYH10, ANGPT2, CRISP2, KCNIP1, THBS1, FLT4, SH3TC2, DOCK9, SH3BGRL2,
TIE1, COL4A1, SHE, AFAP1L1, P4HA3, CTNNB1, SPHK1, TRPC6, LAMA4, RNF152, SNRPBP1, RELN, FZD4, NALCN, GNS, FAM174B, UNGP3, RBM17P2, EFNA5, TLL1, ACVRL1, FBXO39, NOX4, PHACTR2, RP11-21G15.1,
GCNT2P1, MOV10L1, TMEFF1, RPS6KA2, TXNDC5, SPTBN1, PAFAH1B2, NFIB, YES1, SLC5A4, PLSCR4, RP11-179D22.1, ARHGAP29, PALD1, CTNNA1, TSPAN12, CYP26C1, PDE8A, RP11-861L17.2, RP5-972B16.2, NXN, THSD7A, TAL1, NALF1, GJD3,
KLHL4, RPL12P24, DLL4, PRXL2A, CADPS2, CTC-470E21.1, CNN3, ATP5PDP3, AC005086.3, ALDH1A1, ABCA4, ANO2, LRRC1, RP11-43P8.2, VWF, SRGAP2D, RP11-1060J15.5, PKHD1L1, USP13, CALCRL, SMYD2, RAB43P1, CTDSPL, LRCH2, AC112198.1,
EDNRB, TEK, RP11-731D1.3, GIMAP8, RP11-162P23.2, GXYLT1P3, TMX2P1, CTB-159G17.4, CASP12, NRP2, COL4A2, CCDC71L, NECTIN3, LAYN, IL6ST, ZNF697, TCF4, PPEF2, TNFRSF11A, SEMA3A, GNG11, MID1, GNG12, MID2, DPY19L1,
PGM2L1, QRICH2, PGAP4, RP11-426K3.1, PECAM1, LAMB2, LAMC1, CYP51A1P3, KCTD12, HSD3BP5, CRK, CFAP58, SCN5A, PCDHGB4, ELAPOR2, SDHCP1, CTD-2372A4.1, RP11-299L17.1, PREX2, RP11-178C3.8, ID1, TSPAN9, ARHGEF12, PAPSS2, PTPN14,
MRC1, STON2, AC104650.1, ARL4A, MAGI1, BX842568.4, GMCL1P2, CLDN5, CNTNAP3, BTBD3, KDR, APP, RP11-235P11.1, RPL17P17, RP11-386M24.5, SKIDA1, PROX1, SEC23A, EIF1AD, RP11-390P2.2, GCNT2, AL137164.1, RNF133, CTNND1, CYCSP26,
SLURP1, RP11-554D15.2, C22orf23, SLC9D1, AKAP12, B3GLCT, YY1P1, TMOD2, RP11-731D1.1, ZNF521, RP1-85D24.1, RP11-748H22.1, TBC1D8, ITGA2, LIMS3, TM4SF18, RP11-109L13.5, ARRB1, AKR1E2, PXDN, LIMS1, NID1, RP11-155N3.4, RP11-365D23.4, THEM6,
RP11-250H24.6, ANXA2, APLP2, FLRT2, LRP6, FZD6, RNF148, EXOC6, FKBP9, ACE, MYLK2, ADD3, BACE2, BCAT1, CDH5, ARL15, MYZAP, HDLBP, ZFYVE9, ATP9A, AC073109.2, KCTD20, CRIM1, LYPD6, RP11-9G10.1,
BMP6, AC013286.1, DYRK3, AC018696.1, RP11-419L20.2, TM4SF1, RP11-15J10.9, PTPRE, RP11-477L16.2, CLEC14A, FSCN1, TIPE3, S100A16, FAM171B, FAT4, CHST7, LRP5, GSTM3P2, WIPI1, RP11-745A24.1, SLC1A6, MARCHF3, RGS3, PTCHD4, SMAD6,
PDIA5, RP11-125F14.2, MPDZ, DOCK4, MYO1C, RP11-490D19.8, RP11-428O23.1, SNRPGP12, PURG, SOCS6, LDB2, SLC26A5, KALRN, BMX, RELL1, WWTR1, TFF3, SPTAN1, PLS3, RPS14P8, ZC3H12C, POFUT4, ABCG1, RBM17P3, CR769776.3,
LTBP1, CDH13, TMEM204, CTTN, CH17-8C20.4, TGFBRAP1, AGPS, ZNF792, SYTL4, NYAP1, ZSWIM1, NCKAP1, CNTNAP3B, RP11-864I4.1, HSPD1P16, SLC35E4, FABP4, CARD6, CPD, DIPK2B, SMAD9, RAI14, C2CD4C, RBM17P1, MFAP3

Transcription factor: HEY1 (hes related family bHLH transcription factor with YRPW motif 1)
